Gene list: Blood_CT2_mature Natural killer
Species: Homo sapiens
Database: Harmonizome dataset HuBMAP ASCT+B Augmented with RNA-seq Coexpression
Set type: cell type
Association: gene-cell type associations from curated genetic association studies
Measurement: association by various assays and literature curation

Genes (11):
- FCGR3B (Fc gamma receptor IIIb)
- CD19 (CD19 molecule)
- KLRB1 (killer cell lectin like receptor B1)
- PRF1 (perforin 1)
- GZMA (granzyme A)
- CLIC3 (CLIC family member 3)
- CST7 (cystatin F)
- KRT20 (keratin 20)
- FCGR3A (Fc gamma receptor IIIa)
- GZMB (granzyme B)
- NCAM1 (neural cell adhesion molecule 1)
